protein-containing complex (GO:0032991)
Mus musculus, miEAA, GO Annotations indirect mature

microRNAs (499):
mmu-let-7a-5p, mmu-let-7b-5p, mmu-let-7c-5p, mmu-let-7d-5p, mmu-let-7e-5p, mmu-let-7f-5p, mmu-let-7g-5p, mmu-let-7i-5p, mmu-miR-100-5p, mmu-miR-101a-3p, mmu-miR-101b-3p, mmu-miR-103-3p, mmu-miR-105, mmu-miR-106a-5p, mmu-miR-106b-5p, mmu-miR-107-3p, mmu-miR-10a-5p, mmu-miR-10b-5p, mmu-miR-1187, mmu-miR-1191a, mmu-miR-1192, mmu-miR-1195, mmu-miR-1197-3p, mmu-miR-1198-5p, mmu-miR-1199-5p,
mmu-miR-122-5p, mmu-miR-124-3p, mmu-miR-124-5p, mmu-miR-1249-3p, mmu-miR-125a-3p, mmu-miR-125a-5p, mmu-miR-125b-1-3p, mmu-miR-125b-2-3p, mmu-miR-125b-5p, mmu-miR-1264-3p, mmu-miR-126a-3p, mmu-miR-126a-5p, mmu-miR-128-3p, mmu-miR-129-1-3p, mmu-miR-129-2-3p, mmu-miR-129-5p, mmu-miR-1298-5p, mmu-miR-1306-5p, mmu-miR-130a-3p, mmu-miR-132-3p, mmu-miR-133a-3p, mmu-miR-133a-5p, mmu-miR-134-5p, mmu-miR-135a-5p, mmu-miR-135b-5p,
mmu-miR-136-5p, mmu-miR-137-3p, mmu-miR-138-5p, mmu-miR-139-5p, mmu-miR-140-3p, mmu-miR-140-5p, mmu-miR-141-3p, mmu-miR-142a-3p, mmu-miR-142a-5p, mmu-miR-143-3p, mmu-miR-143-5p, mmu-miR-144-3p, mmu-miR-145a-5p, mmu-miR-145b, mmu-miR-146a-3p, mmu-miR-146a-5p, mmu-miR-146b-5p, mmu-miR-148a-3p, mmu-miR-148b-3p, mmu-miR-149-5p, mmu-miR-150-5p, mmu-miR-152-3p, mmu-miR-153-3p, mmu-miR-155-3p, mmu-miR-155-5p,
mmu-miR-15a-5p, mmu-miR-15b-5p, mmu-miR-16-5p, mmu-miR-17-3p, mmu-miR-17-5p, mmu-miR-181a-5p, mmu-miR-181b-5p, mmu-miR-181c-5p, mmu-miR-181d-5p, mmu-miR-182-3p, mmu-miR-182-5p, mmu-miR-184-3p, mmu-miR-1843a-5p, mmu-miR-185-5p, mmu-miR-186-5p, mmu-miR-188-3p, mmu-miR-188-5p, mmu-miR-1892, mmu-miR-1894-5p, mmu-miR-1896, mmu-miR-1897-3p, mmu-miR-1897-5p, mmu-miR-18a-5p, mmu-miR-18b-5p, mmu-miR-1904,
mmu-miR-1905, mmu-miR-1907, mmu-miR-190a-5p, mmu-miR-1912-3p, mmu-miR-192-5p, mmu-miR-1927, mmu-miR-1928, mmu-miR-1929-5p, mmu-miR-1930-5p, mmu-miR-1932, mmu-miR-1933-3p, mmu-miR-1934-5p, mmu-miR-1936, mmu-miR-194-5p, mmu-miR-1941-5p, mmu-miR-1943-5p, mmu-miR-1948-3p, mmu-miR-1950, mmu-miR-1953, mmu-miR-1954, mmu-miR-1958, mmu-miR-195a-5p, mmu-miR-1960, mmu-miR-1961, mmu-miR-1962,
mmu-miR-1964-5p, mmu-miR-1969, mmu-miR-1971, mmu-miR-1981-5p, mmu-miR-1983, mmu-miR-199a-3p, mmu-miR-199a-5p, mmu-miR-19a-3p, mmu-miR-19b-3p, mmu-miR-1a-3p, mmu-miR-1b-5p, mmu-miR-200a-3p, mmu-miR-200b-3p, mmu-miR-200c-3p, mmu-miR-201-5p, mmu-miR-202-3p, mmu-miR-202-5p, mmu-miR-203-3p, mmu-miR-203-5p, mmu-miR-204-5p, mmu-miR-205-5p, mmu-miR-206-3p, mmu-miR-208a-5p, mmu-miR-20a-5p, mmu-miR-20b-5p,
mmu-miR-210-3p, mmu-miR-211-5p, mmu-miR-212-3p, mmu-miR-2136, mmu-miR-214-3p, mmu-miR-216a-5p, mmu-miR-216b-5p, mmu-miR-217-5p, mmu-miR-219a-5p, mmu-miR-21a-3p, mmu-miR-21a-5p, mmu-miR-22-3p, mmu-miR-221-3p, mmu-miR-222-3p, mmu-miR-223-3p, mmu-miR-23a-3p, mmu-miR-23b-3p, mmu-miR-23b-5p, mmu-miR-24-2-5p, mmu-miR-24-3p, mmu-miR-25-3p, mmu-miR-26a-5p, mmu-miR-26b-5p, mmu-miR-27a-3p, mmu-miR-27a-5p,
mmu-miR-27b-3p, mmu-miR-2861, mmu-miR-28b, mmu-miR-28c, mmu-miR-290a-5p, mmu-miR-291a-3p, mmu-miR-291b-3p, mmu-miR-292a-5p, mmu-miR-294-3p, mmu-miR-295-3p, mmu-miR-296-3p, mmu-miR-296-5p, mmu-miR-297a-5p, mmu-miR-297b-3p, mmu-miR-297b-5p, mmu-miR-297c-5p, mmu-miR-298-5p, mmu-miR-29a-3p, mmu-miR-29b-1-5p, mmu-miR-29b-3p, mmu-miR-29c-3p, mmu-miR-301b-3p, mmu-miR-302a-3p, mmu-miR-302b-3p, mmu-miR-302d-3p,
mmu-miR-3057-3p, mmu-miR-3057-5p, mmu-miR-3059-5p, mmu-miR-3060-3p, mmu-miR-3061-3p, mmu-miR-3064-5p, mmu-miR-3065-5p, mmu-miR-3066-5p, mmu-miR-3067-5p, mmu-miR-3068-5p, mmu-miR-3069-3p, mmu-miR-3071-5p, mmu-miR-3072-3p, mmu-miR-3074-2-3p, mmu-miR-3075-5p, mmu-miR-3076-3p, mmu-miR-3077-3p, mmu-miR-3078-5p, mmu-miR-3079-5p, mmu-miR-3082-3p, mmu-miR-3082-5p, mmu-miR-3085-3p, mmu-miR-3086-3p, mmu-miR-3087-3p, mmu-miR-3088-3p,
mmu-miR-3089-5p, mmu-miR-3090-3p, mmu-miR-3093-3p, mmu-miR-3093-5p, mmu-miR-3095-5p, mmu-miR-3097-3p, mmu-miR-3098-3p, mmu-miR-3098-5p, mmu-miR-30a-5p, mmu-miR-30b-5p, mmu-miR-30c-5p, mmu-miR-30e-5p, mmu-miR-31-5p, mmu-miR-3100-5p, mmu-miR-3101-5p, mmu-miR-3102-3p, mmu-miR-3102-5p, mmu-miR-3105-3p, mmu-miR-3105-5p, mmu-miR-3106-5p, mmu-miR-3110-3p, mmu-miR-3110-5p, mmu-miR-32-5p, mmu-miR-320-3p, mmu-miR-322-5p,
mmu-miR-324-3p, mmu-miR-325-3p, mmu-miR-326-3p, mmu-miR-327, mmu-miR-329-3p, mmu-miR-330-5p, mmu-miR-331-3p, mmu-miR-335-3p, mmu-miR-335-5p, mmu-miR-338-3p, mmu-miR-338-5p, mmu-miR-339-5p, mmu-miR-340-5p, mmu-miR-342-3p, mmu-miR-342-5p, mmu-miR-343, mmu-miR-344-3p, mmu-miR-344c-3p, mmu-miR-344d-3p, mmu-miR-344e-3p, mmu-miR-344f-3p, mmu-miR-344g-3p, mmu-miR-346-5p, mmu-miR-3470a, mmu-miR-3470b,
mmu-miR-3471, mmu-miR-3472, mmu-miR-3473a, mmu-miR-3473c, mmu-miR-3473d, mmu-miR-3475-3p, mmu-miR-34a-3p, mmu-miR-34a-5p, mmu-miR-34b-3p, mmu-miR-34b-5p, mmu-miR-34c-5p, mmu-miR-350-3p, mmu-miR-351-5p, mmu-miR-3572-3p, mmu-miR-361-5p, mmu-miR-362-3p, mmu-miR-362-5p, mmu-miR-363-3p, mmu-miR-363-5p, mmu-miR-367-3p, mmu-miR-369-3p, mmu-miR-370-3p, mmu-miR-374b-5p, mmu-miR-375-3p, mmu-miR-376c-3p,
mmu-miR-377-3p, mmu-miR-378a-3p, mmu-miR-378b, mmu-miR-381-3p, mmu-miR-383-5p, mmu-miR-384-3p, mmu-miR-3961, mmu-miR-3964, mmu-miR-3967, mmu-miR-3971, mmu-miR-409-3p, mmu-miR-410-3p, mmu-miR-412-3p, mmu-miR-425-5p, mmu-miR-429-3p, mmu-miR-433-3p, mmu-miR-434-3p, mmu-miR-448-3p, mmu-miR-449a-5p, mmu-miR-450a-5p, mmu-miR-450b-3p, mmu-miR-450b-5p, mmu-miR-451a, mmu-miR-452-5p, mmu-miR-453,
mmu-miR-455-3p, mmu-miR-455-5p, mmu-miR-465a-5p, mmu-miR-465b-5p, mmu-miR-465c-5p, mmu-miR-466a-3p, mmu-miR-466a-5p, mmu-miR-466b-3p, mmu-miR-466c-3p, mmu-miR-466d-3p, mmu-miR-466d-5p, mmu-miR-466e-3p, mmu-miR-466e-5p, mmu-miR-466f, mmu-miR-466f-3p, mmu-miR-466f-5p, mmu-miR-466g, mmu-miR-466h-3p, mmu-miR-466h-5p, mmu-miR-466i-3p, mmu-miR-466i-5p, mmu-miR-466j, mmu-miR-466k, mmu-miR-466l-3p, mmu-miR-466l-5p,
mmu-miR-466m-3p, mmu-miR-466m-5p, mmu-miR-466n-3p, mmu-miR-466n-5p, mmu-miR-466o-3p, mmu-miR-466p-3p, mmu-miR-466p-5p, mmu-miR-466q, mmu-miR-467f, mmu-miR-467g, mmu-miR-468-3p, mmu-miR-484, mmu-miR-485-5p, mmu-miR-489-3p, mmu-miR-490-3p, mmu-miR-491-5p, mmu-miR-493-3p, mmu-miR-494-3p, mmu-miR-495-3p, mmu-miR-497a-5p, mmu-miR-497b, mmu-miR-500-3p, mmu-miR-501-3p, mmu-miR-501-5p, mmu-miR-503-5p,
mmu-miR-504-5p, mmu-miR-509-3p, mmu-miR-509-5p, mmu-miR-5098, mmu-miR-5099, mmu-miR-5101, mmu-miR-5107-5p, mmu-miR-511-3p, mmu-miR-511-5p, mmu-miR-5110, mmu-miR-5113, mmu-miR-5114, mmu-miR-5119, mmu-miR-5121, mmu-miR-5123, mmu-miR-5124a, mmu-miR-5125, mmu-miR-5127, mmu-miR-5128, mmu-miR-5130, mmu-miR-5133, mmu-miR-5134-5p, mmu-miR-5135, mmu-miR-532-5p, mmu-miR-539-3p,
mmu-miR-539-5p, mmu-miR-541-5p, mmu-miR-543-3p, mmu-miR-544-3p, mmu-miR-544-5p, mmu-miR-546, mmu-miR-547-3p, mmu-miR-568, mmu-miR-574-5p, mmu-miR-590-3p, mmu-miR-592-5p, mmu-miR-599, mmu-miR-615-5p, mmu-miR-6393, mmu-miR-653-5p, mmu-miR-654-3p, mmu-miR-664-3p, mmu-miR-665-3p, mmu-miR-666-3p, mmu-miR-667-3p, mmu-miR-669a-3-3p, mmu-miR-669a-3p, mmu-miR-669b-5p, mmu-miR-669c-3p, mmu-miR-669d-5p,
mmu-miR-669f-3p, mmu-miR-669h-3p, mmu-miR-669i, mmu-miR-669j, mmu-miR-669k-3p, mmu-miR-669m-3p, mmu-miR-669m-5p, mmu-miR-669n, mmu-miR-669o-3p, mmu-miR-672-3p, mmu-miR-672-5p, mmu-miR-673-3p, mmu-miR-674-5p, mmu-miR-675-3p, mmu-miR-677-5p, mmu-miR-679-5p, mmu-miR-680, mmu-miR-683, mmu-miR-684, mmu-miR-686, mmu-miR-687, mmu-miR-690, mmu-miR-692, mmu-miR-693-3p, mmu-miR-694,
mmu-miR-6974-3p, mmu-miR-698-3p, mmu-miR-702-3p, mmu-miR-703, mmu-miR-704, mmu-miR-706, mmu-miR-709, mmu-miR-710, mmu-miR-712-5p, mmu-miR-717, mmu-miR-741-3p, mmu-miR-742-3p, mmu-miR-743a-3p, mmu-miR-743b-3p, mmu-miR-744-5p, mmu-miR-758-3p, mmu-miR-759, mmu-miR-760-3p, mmu-miR-760-5p, mmu-miR-761, mmu-miR-770-5p, mmu-miR-7a-1-3p, mmu-miR-7a-2-3p, mmu-miR-7a-5p, mmu-miR-7b-5p,
mmu-miR-804, mmu-miR-873a-5p, mmu-miR-875-3p, mmu-miR-875-5p, mmu-miR-876-3p, mmu-miR-876-5p, mmu-miR-877-3p, mmu-miR-878-5p, mmu-miR-879-5p, mmu-miR-881-3p, mmu-miR-882, mmu-miR-883a-3p, mmu-miR-883a-5p, mmu-miR-883b-3p, mmu-miR-883b-5p, mmu-miR-9-5p, mmu-miR-92a-2-5p, mmu-miR-92a-3p, mmu-miR-92b-3p, mmu-miR-93-5p, mmu-miR-96-5p, mmu-miR-98-5p, mmu-miR-99a-5p, mmu-miR-99b-5p
